# Krabbe disease

Organism: Drosophila melanogaster
Source: Alliance of Genome Resources disease annotations
Evidence codes: IEA electronic annotation

An autosomal recessive metabolic disorder caused by a deficiency of GALACTOSYLCERAMIDASE leading to intralysosomal accumulation of galactolipids such as GALACTOSYLCERAMIDES and PSYCHOSINE. It is characterized by demyelination associated with large multinucleated globoid cells, predominantly involving the white matter of the central nervous system. The loss of MYELIN disrupts normal conduction of nerve impulses.

Associated genes (1):
- Sap-r (Saposin-related): implicated via orthology, IEA based on PSAP (Hsa), Psap (Mmu)

Identifier: DOID:10587
Synonyms: beta galactocerebrosidase deficiency; classic globoid cell leukodystrophy; Diffuse Globoid Body Sclerosis; Early Onset Globoid Cell Leukodystrophy; galactocerebrosidase deficiencies; Galactocerebrosidase Deficiency
Parent terms: is a sphingolipidosis; is a Hereditary Central Nervous System Demyelinating Diseases
